Organism: Homo sapiens
Source: Probes & Drugs

Targets (15):
- CA1 (carbonic anhydrase 1): biochemical pActivity 5.21
- CA12 (carbonic anhydrase 12): biochemical pActivity 7.03
- CA13 (carbonic anhydrase 13): biochemical pActivity 7.19
- CA14 (carbonic anhydrase 14): biochemical pActivity 7.44
- CA3 (carbonic anhydrase 3): biochemical pActivity 6.24
- CA4 (carbonic anhydrase 4): biochemical pActivity 6.44
- CA5A (carbonic anhydrase 5A): biochemical pActivity 6.39
- CA5B (carbonic anhydrase 5B): biochemical pActivity 6.12
- CA6 (carbonic anhydrase 6): biochemical pActivity 7.48
- CA7 (carbonic anhydrase 7): biochemical pActivity 6.38
- CA9 (carbonic anhydrase 9): biochemical pActivity 7.09
- FBXO3 (F-box protein 3): biochemical pActivity 4.8
- RORC (RAR related orphan receptor C): biochemical pActivity 5.05
- TOP2A (DNA topoisomerase II alpha): inhibitor
- TOP2B (DNA topoisomerase II beta): inhibitor

Compound: Quinolones
